GO term: response to triglyceride
Species: Homo sapiens
Database: Gene Ontology annotations
Description: Any process that results in a change in state or activity of a cell or an organism (in terms of movement, secretion, enzyme production, gene expression, etc.) as a result of a triglyceride stimulus.
Identifier: GO:0034014
Synonyms: response to triacylglyceride; response to triacylglycerol
Parent terms: is a response to lipid; is a response to oxygen-containing compound
Child terms with annotated genes: cellular response to triglyceride (2)
Aspect: biological process
Evidence codes: IEA electronic annotation

Genes annotated directly (2):
- APOA4 (apolipoprotein A4): involved in, IEA
- HMGCS2 (3-hydroxy-3-methylglutaryl-CoA synthase 2): involved in, IEA

Further genes annotated to more specific terms (2):
GPLD1, XPO1
